Organism: Homo sapiens
Source: TFLink, small- and large-scale evidence (part 2 of 2)

Targets, continued:
CLTC, LASP1, NISCH, RBPJ, C3orf38, USP48, MATR3, CCDC25, RPS29, H2BC12, SLC35C1, VWDE, MRPS16, TMEM94, ALKBH7, PECR, COMMD2, FADS1, DNAJC21, HSPA4L, GDF15, LENEP, KANSL3, CALCOCO1, ARSK,
NUP93, USF1, CEP95, ZNF28, GON7, USP1, XRCC5, WDR37, SEC23A, PFDN5, GCC2, LLGL1, RBM28, ABCD1, RBSN, CTU1, ZNF644, PPP1R15B, ARL6IP4, DCPH1, KREMEN1, RUNDC3A, TMEM170B, PROS1, COA4,
PARP1, ADAT1, MAPK1, PSTPIP2, TP53INP1, BCL9, TRAF2, RBM42, KLHL11, IFI27L1, PHKA2, DLG4, ZNF443, INTS1, ZNF641, TAP1, MMP24OS, APOOL, RBM5, JUNB, RPS6KB2, FAM131A, RHPN1, PIR, ZNF451,
ABCF2, SUGP1, INTS2, OTULINL, EZH2, DIXDC1, PSMC6, HERPUD1, TCF4, SENP1, PHOSPHO1, SNAP29, NAP1L4, MACROD1, MEF2C, IER5, KARS1, OTUD4, STRAP, CENPP, IL18R1, NUDT4B, PARP12, PIGW, SF1,
DCUN1D5, ZMYM6, PABPC4, KCTD16, STARD3, DCLRE1A, PPDPF, AHCY, SLC20A2, ABHD12, BCOR, MRM2, PER2, BBX, MOSPD3, BFSP1, WDCP, HIGD1A, GPLD1, BCKDHA, GALNT4, ASL, CCDC59, ZNF749, NRF1,
BBS7, TSBP1, ZNF525, ZNF324B, FAM219A, GLMP, COMMD6, ZNF446, C1orf74, SLC35G1, EFHC1, IMMP2L, RAB2A, GDI2, EWSR1, HAUS4, INTS8, MMADHC, EEIG2, ZNF839, FAM151B, PPFIA4, AP2A1, DCLRE1C, UBA3,
EDEM1, VPS26A, DNAJB12, ANKMY2, DNAJC10, E2F6, ATF1, STT3A, NDOR1, SMURF1, TYW5, DUS1L, HES5, PLS1, MTCP1, INTS9, ZC3H4, UPK3BL1, CCDC146, ATP6V1H, STAG1, STAT1, MAP3K7, TONSL, ATAD2,
SOD2, NDUFAF5, PDIK1L, FIZ1, SLC31A2, MYD88, KHDRBS2, JPT2, TTC8, EXOC6, MYH9, XPC, ARMC7, RAB9A, C1GALT1C1, CAB39L, GCC1, C17orf100, ZPR1, PARPBP, GABBR1, FLCN, CLCN7, ITGB2, CPLANE2,
NDUFB10, VPS28, EBNA1BP2, BCL10, NUP98, WBP1, PLCG1, CIB1, VMP1, PIGC, ATP5F1E, IPO11, GNPDA2, CLIC2, TAFA2, CSAD, MAP1S, CCNA2, PIGZ, MAFG, NAXD, MATCAP1, SNU13, MTF1, SPTLC1,
ZNF430, TTYH3, CSGALNACT2, LRRK1, DGKE, VPS36, PPA1, SLC66A3, CCDC159, CAPN12, BRD2, CTH, ARID1A, SMDT1, LSM6, DECR2, FMNL3, INTS5, SAE1, FAM222A, ANKRD46, TAF15, GUCD1, SLC43A3, OPCML,
SRBD1, MED1, NEDD1, C22orf23, RPL36, LYRM7, RNPC3, RBBP7, RPS4Y1, MRPL35, KLC2, TRAPPC10, POU2F2, NRBF2, RPL8, SH3BGRL3, RPL6, ADCK1, TOMM40, PCBP2, WDFY1, GUSB, MORN5, WBP1L, SUPT6H,
ALOX12, SECISBP2, FCHO2, EFNB2, PYCR1, LFNG, TUSC1, EAF2, NBPF14, ARHGAP12, ABAT, SYCE2, FANCE, PRMT1, PGAP3, MXD1, CR1, GRHL1, ARMCX3, ADAM10, RPL7A, RIBC1, BBS4, UROS, LRRC27,
ICE2, ALG6, UMAD1, SMARCD1, WDR24, COL9A2, FRS2, CWC25, FYRD1, CHP1, ZNF347, CCRL2, ZNF501, APOM, PAAT, NEURL2, ERN1, ZNF570, NCOA5, PPFIBP1, ANXA2R, GIN1, H2BC5, ATXN2, RUNDC1,
ANAPC2, MED31, WEE1, RFPL2, SKAP2, ZNF12, MINK1, GTF2H3, CPOX, URB1, SMC1B, CCP110, RFESD, ERF, PTCD1, PCCB, ZNF597, HYCC2, FAM53B, MTFP1, ESPL1, MTMR10, ZNRF1, SLC66A2, KANK2,
SLC52A2, TMEM52, TMTC4, USP40, TTC12, INTS3, PTPRCAP, UBR4, SEPTIN7, ASPM, IMPA1, RPL23A, H1-2, CCT4, PKNOX1, IFIT1B, POMZP3, MOB3C, ST3GAL4, SRP9, RNASE4, CDC20, RNF2, TXNRD1, ZNF850,
SHMT1, AP4S1, AHSP, USPL1, KCNQ4, IKZF2, FLOT1, CEP41, MANBA, SEMA4B, SKI, CAMKMT, CRAMP1, SCAMP3, HEATR5A, ANKRD16, MIDEAS, CSRNP2, WDR47, MED16, NOP14, STRN, COG2, ISCA2, MRFAP1,
BTBD7, RALY, MARVELD1, APC, PRKAB1, ANKHD1-EIF4EBP3, PSMG4, NFE2L3, ACBD3, MIER1, SLC25A37, NCOA6, TRAP1, PSPH, ZNF71, SF3A3, EEF1E1-BLOC1S5, RBM3, ALDOC, TBCA, TAS1R1, SWI5, ARL4D, TSR2, SNAPC3,
SEC31A, SEC11C, INSR, TRMT61B, PPP1R10, GCAT, SIPA1L1, RERE, RARA, TOR1AIP2, CCNC, DNAJB11, SPDL1, PPP1R8, TBCEL, CTSB, PLSCR4, NUMBL, DHX40, TEP1, AQP3, EHD4, PRR14L, CLCN2, SMIM22,
TBC1D7, MED12L, ZNF546, HDGFL2, ATP1A1, ASAH1, ILKAP, PRPF40A, IFT38, NPW, ZFYVE21, TRA2B, ZNF646, DNM2, PRDX1, SLC17A5, PIP4K2C, CDK7, PEX13, IDI1, CDV3, MTCH2, ZSCAN32, ADPRS, RIPK2,
CLK1, BUB1, EIF2B5, PSD4, RPRD1B, LRRCC1, KAT5, EEF1A1, RTL8B, ST3GAL3, PACSIN2, ITGB3BP, CCDC71L, CFAP20DC, MRPL28, TCF12, CES2, RMDN2, MRPS27, NOL9, ZNF276, ANAPC11, ERAL1, RBM10, CYSRT1,
PET100, BNIP1, ZNF165, ATP5PF, DNM1, OAZ1, CASP2, SPATA7, CFAP43, ETFBKMT, YAF2, PGM2, DAZAP2, TRIM26, C3orf18, ANG, ZNF786, GLRX2, SLC25A35, CCDC138, FAM91A1, RCAN1, CREB1, HERC5, STK40,
HSF1, PGAM1, ZNF280C, KEL, HEXA, PRDX4, NDUFA8, LPCAT4, FTO, HSD3B7, MED15, PTRHD1, ACCS, NUP107, GPR146, CDK16, ALG2, CLTA, UNK, TEX9, SLC9A1, SCAP, IRF2BP2, GLB1L, ATF3,
HNRNPC, DCAF13, WAS, FDXR, CC2D1B, RUNX1T1, LOC730098, DHX58, RARS1, RNFT1, EREG, TSTD2, SBNO2, BAG6, CDK2AP2, EHHADH, AHI1, H2BC18, COMMD4, SELENOK, ANP32A, SLC35B1, MTERF3, PPP1R3F, YY1,
PHF2, RPS3, DIAPH3, AP2A2, RAB7A, MT1E, TPCN2, MFSD2B, TEX52, PRH1, SYBU, BMS1, ZNF519, H2AC25, SNRNP48, HMGA1, IL2RG, CIAO1, LRRC59, LIMD1, NELFCD, CFAP251, HADHA, METTL2B, ZC3H11A,
UBL7, UHRF2, SRRT, CFHR5, NRDE2, TMEM267, SLC2A1, ITPKC, CSK, TEX30, STK11IP, KAZALD1, PLA2G12A, AQP11, ABCB6, ZNF784, PLPP6, CATSPERE, CALM2, PURG, ZNF589, SLC8B1, LAMTOR5, SORBS1, CSNK1G2,
PRPF38A, PUS1, TTLL3, PLVAP, QTGAL, MRPS18C, KCMF1, IDH3G, FAHD2A, ABHD13, ANAPC7, ENTPD6, PA2G4, TRMT9B, CNP, POLR3B, IFT46, GIT1, BIVM, HDGF, LMBR1, PTPN1, DEPDC5, COX11, RB1CC1,
SP3, AMMECR1, TAF9, ECE1, UBE2Z, PIP5KL1, RTF2, PGS1, RIC8B, SCAMP2, CCDC191, B3GALNT2, ZSCAN20, RPL19, MIEF1, DUSP28, NUBPL, CXorf58, EMC4, IFNAR1, POLM, RBM45, HTATSF1, PIGG, FOXA3,
ZCWPW2, ARV1, RPLP1, ILF3, SERHL2, DAZAP1, BTF3L4, IWS1, NFE2, TRIP4, RACK1, MPI, GPS2, MRPL27, MAP3K11, EVL, KATNB1, TIMM17A, ZMAT1, ATF7, DHX32, PRKG2, SERINC1, RASAL2, NKX3-1,
PALB2, MTX2, IER2, SLC60A1, NDUFS6, PARP16, RAPGEF2, NAT10, CYP2R1, ARPC5, TLCD1, DESI2, ASH2L, FAM204A, RPL27, UNC50, APOBEC3D, LRRIQ3, TNIK, SNX18, GALNT2, ZBTB14, DAP3, CISH, ELOF1,
CDCA4, PAIP1, BCL2L1, FLAD1, SLC35E3, MPG, CCNDBP1, OSGIN2, PKP4, SLC16A13, ESS2, PSCA, C17orf67, GATAD2A, FAM222B, RAD50, POFUT4, TMEM169, SSBP1, MCFD2, CENPN, ST6GALNAC4, UBXN10, HIF1AN, ATM,
WRN, STYXL1, SNRPA1, CARS2, TRDMT1, EPOR, UFSP2, POLG, LSM14A, DGCR6L, PIK3AP1, TMEM128, DDX24, ZC3HAV1, RPL36AL, BNIP3L, MTRES1, C1RL, SFR1, TMEM8B, ZNF574, DYNLT3, PXYLP1, RAD9B, FBRSL1,
MCF2L2, RPS6KC1, KLC4, CALU, ZNF668, RING1, HSBP1, HEY1, SHLD3, LRR1, ELL2, PARK7, YTHDC1, BLVRB, TC2N, U2SURP, USP7, EIF1AY, LYL1, HIGD2B, ARRDC2, CCT6B, CTNNAL1, RPS25, SBF2,
SS18L1, NCAPG, UBB, RPS6KA4, RFC1, ZEB2, FAM149B1, RAC3, POGK, ALOX12B, CNTRL, BRCA2, TIMMDC1, LBH, MAU2, AASDH, VBP1, ZNF24, DNAJA4, OST4, PGAP2, STKLD1, EIF3E, ZRANB3, PLEKHG4,
EMC7, C8orf82, VPS39, NME1, MBD4, KIF1B, ZNF707, RPL18A, BEX2, SYNJ1, NECAP2, LACTB2, GALT, EFEMP2, ZNF260, PAK4, TANC1, LPIN1, NPL, GLT8D1, HSPA6, PM20D2, C3orf62, GDAP1, BRIP1,
GPR137, RBM7, GMFB, PCNT, YIF1A, C5orf24, CKS1B, DNMT1, PPP1R12B, RCN2, NAA60, IL13, MIGA1, SPIDR, IVD, TRA2A, PDP2, CCNT2, COQ9, MYBBP1A, BTG2, TAFAZZIN, ZNF320, DTX3L, POLE,
RAD23A, AKT3, TMEM79, SHC4, SUMF2, VARS2, FZD6, RIT1, MBD2, CCDC88A, PTER, USP54, PRP4K, JOSD1, PACS2, CDC27, CNOT3, RPP14, MORC3, CDK4, RNF167, SNRPD1, TNRC6C, BAP18, ZFAND6,
GLI4, PNP, IGHD, PAM, FIGNL1, PPME1, UBASH3A, SH3BGR, ZBTB41, MAPDA, EHMT1, TTC23, PABPC1, PIN1, MRPS31, HIKESHI, LETM2, OXSR1, PRELID2, PLIN3, APRT, NCAPD2, DDX47, RPL35A, ANO10,
ID3, MED13L, DARS1, ATL2, OSM, ALG5, SLC39A13, METTL16, CNOT10, PCNA, METTL8, USP21, RGL1, VPS18, C1QL1, PTGES2, ACAP2, BRD9, MTPAP, MTAP, MVB12A, GAPDH, FOSB, PGM3, PHYH,
RFX1, TMX2, KMT2A, VAPA, CCDC125, SEC61A1, CTNNB1, TARDBP, ABTB2, ACER2, ZNF583, TMEM245, ENTPD4, SNCA, TMEM126A, PNKP, FBXL9P, JARID2, GALM, ANKRD39, RIPOR1, S1PR4, GGH, ARG2, PISD,
NRGN, RAP1A, BAZ2B, SLC44A1, RAP2B, GFI1B, NDUFA13, CA3, SPHK2, USHBP1, HMGXB4, DUS2, AGO3, FARP2, CNOT6L, CD59, COA3, CDH15, CDK5RAP1, RBM22, CXorf38, PKD1, WDR70, MPHOSPH6, RBM33,
AJUBA, IFT80, RPL21, NOSIP, MTMR3, ING1, CACYBP, RETREG2, LARP1B, ETFDH, LRWD1, PPP1R9B, WDR81, ZNF547, PRCP, RNF135, ZNF211, COQ8A, SERTAD3, CPPED1, TIGD7, CBX3, SP2, HSPE1, GLI1,
ULK4, OAT, LRRC1, TMEM91, CD72, PARP14, TMEM42, C8orf76, SRCAP, AEBP2, EPB41L5, TESMIN, ZNF354C, CREM, FKBPL, OCEL1, OPA1, STX12, C1GALT1, CEP72, REL, PIERCE2, ZC3H14, RRM1, AHCYL2,
NLE1, ARRDC4, MAF1, CDC25C, TMEM167B, ERAP2, ADAT3, REPS1, RBM4B, BRAT1, NAPB, HEXD, EDRF1, PPP5D1P, PSME4, MRPS28, GALNT11, USP37, TAF1, DCP1B, DCTN3, PASK, KLHDC10, TTC1, TLE1,
ATP5MF-PTCD1, HGH1, CEP152, LRRC28, EPS8, APBA3, MTFMT, ZNF770, UBE3D, KIF26A, QRICH1, NOL11, ACTR2, CDC14B, ITGA5, NHLRC3, LRPPRC, ITSN1, GTPBP1, PAXIP1, TEDC2, RAB40B, ZNF25, MT2A, TTC4,
FRYL, TMCC2, PHF12, ZNF816, ECHDC1, SDHD, CRACD, ATG10, ZFP91-CNTF, IK, SCAND1, RBMX2, L2HGDH, BTBD3, GSTP1, HIPK1, RNF20, FBXO42, ZNF548, DENND10, CELF1, CASD1, SYS1, NTMT1, AGO2,
SUMO2, CNN3, AKAP8, IRF7, DYNLRB2, TDP1, RGS9BP, RNASEH2B, TCP11L2, MAP1LC3B, NARF, SARNP, DYNLL1, SGCB, DIP2A, POLR2C, NCBP3, NUMB, HNRNPLL, ZNF565, PTRH2, H2AX, AKTIP, ZNF232, RABEP1,
FICD, POLL, GFM1, NGDN, ZNF23, LRRC23, SMTN, GRK2, RPS4X, RBCK1, ZHX2, GDPGP1, PTGER2, ANKRD24, ZNF684, RNF114, ATP11B, ZNF605, MEMO1, EP300, EEF1G, AREG, SLC11A2, ZNF302, RUVBL1,
PEAK1, SLC2A14, PSMC5, CPSF7, MUS81, SPACA6, SCAF8, DUS3L, GNL3, PHF1, TYK2, SRSF9, ZNF540, WASHC3, ZWINT, GRIA4, LRP12, ATP23, ZNF862, ALG14, MNT, AKAP1, SLC25A11, NAA40, RPGRIP1L,
ZNF106, NDUFAF1, PPRC1, GPAT4, GSTK1, MYADM, RPL36A-HNRNPH2, MKNK1, STEAP3, PMEL, RBM15, JTB, RANBP9, TMEM25, DUSP5, CPA3, EVA1C, GOSR1, IQCK, FUS, RO60, NCBP2AS2, SIRAL2, SNUPN, SOS1,
BICD2, HS6ST1, SLC29A1, NFATC2IP, TAF12, TIGD4, ALG13, ULK2, FAM120B, MTMR1, ANKZF1, MAP4, FMO5, HFM1, TMEM50A, ZCCHC10, LEPROTL1, VCL, PRPF4, POMGNT2, LRCH4, LIN54, ASDURF, MIS18BP1, PRPF8,
SEM1, CCHCR1, ZNF3, SLC37A3, CCR7, ARID1B, NUDT4, PGBD2, WDR44, STXBP4, CEP76, DENND6A, SUB1, NCOA7, ZFX, AMMECR1L, SFMBT2, SLC30A1, TNFRSF6B, PDXDC1, DNAJB6, GOPC, RABGGTA, RPL5, SEPTIN8,
DLAT, PATL1, IZUMO1, KIAA2013, ASB3, PWWP3A, BROX, PYROXD1, SHC1, RXRB, STX18, DRC10, SLC15A4, RNF14, ANXA6, ALDH3B1, ZNFX1, CCNG1, FSIP1, ZNF830, OAZ3, HK1, NUB1, BCL2L13, PEX19,
INTS6, SCO1, ZNF805, ABHD16A, ITPRIPL1, CSTPP1, UHRF1, TIMM44, PI4KA, ERRFI1, CCDC110, DUSP18, B3GALT4, JMJD8, ZFAND2B, PAX6, UBXN4, KIF5B, TCEANC, FAM162A, HIPK2, ANKRD31, PSTK, SMIM7, ETF1,
GOT1, TMEM26, COPS6, RPS24, SENP2, TSN, SEC22B, MLLT1, UBE2E3, ARHGEF12, IFIT3, SSBP4, MICALL2, DUSP16, HNRNPA0, THOC7, PHTF2, C5orf22, ZNF200, CHTF8, PEX3, AANAT, CCDC181, AP2S1, ZNF140,
RPL38, POLR2H, SPAG4, COMMD9, LONP2, ZPBP2, ORMDL3, MARS1, ATOSA, CDKN2B, NOXO1, UBE2F-SCLY, APEX2, GADD45B, SLC67A2, CALM1, SNX20, PPP4R2, TFIP11, PRRG2, TMUB1, RAB1B, CLK3, SOD1, ADPRM,
PKD2, YOD1, PDCD4, DELE1, PDCD2, ANAPC13, CSDE1, USP11, MPC1, PAN3, CLN5, PAQR8, ADCY7, UBE2F, PHLDA1, SLC2A13, BIRC5, FXR1, CLCN3, KSR1, RABL2A, TATDN3, EHD1, ZFP62, CCDC12,
ZFAND5, NR4A2, GSKIP, AKAP11, TNNI3K, ZNF549, MLX, GET4, TXN2, PLAA, MRS2, TAF9B, DHDDS, MTFR2, DDX11, NR4A1, KPTN, ETV3, TULP3, DDX55, UBR3, RTTN, TNPO1, COX10, TMEM201,
B4GALT4, XPO6, SEC24B, XYLB, PTMA, RLF, ACO1, NDEL1, ZNF414, SEC62, MIB2, CGRRF1, EIF3A, FAM76A, POFUT3, EIF2AK3, LMTK2, VEGFA, SYS1-DBNDD2, DYRK2, TIMM10B, FANCA, CCNE2, PTGR3, ANKRD11,
CIT, MYB, LDLR, ZFYVE27, PLEKHM2, SH2D6, KLHL23, HDAC11, TFPT, RWDD2A, RNF38, NT5DC3, GCLC, STRIP2, GTPBP8, TMEM187, RHBDD1, CBFA2T2, HMBOX1, TSPAN4, CFDP1, COQ6, TMC8, AVPI1, TADA3,
RNF11, TMEM11, MEAK7, MOB1A, PRIM1, NUP42, ZNF44, TPK1, GCH1, SAMD15, PFN4, DDX50, MDM2, SYNGR4, SCAPER, TSEN15, POLR1F, LMO2, ATL1, MPC2, SKIC8, ZNF780A, SAT1, APPBP2, GLYCTK,
VRTN, MTF2, EFCAB12, CCT6A, TSNAXIP1, MAP2K3, ATP7A, SPRTN, GLRX5, DYNC1I2, RNF121, TMEM60, NMNAT1, CYB561A3, CCND3, PRPS2, ATF7IP2, HNRNPDL, TMEM219, SYNCRIP, CNIH3, RAD51, PHPT1, MAGEF1, ATIC,
MAGOHB, CEP70, TPMT, RPL39, RPA1, ZFR, PGRMC2, ARL6IP1, QKI, METTL22, USP6NL, BCS1L, CSTF2T, VPS11, PIGS, FYCO1, TMED4, BIN3, SCO2, RORA, TAF1C, PLOD3, ANP32B, GNAQ, TRMT2A,
GMNN, TTC5, HECTD4, NUP153, ANKRD9, PARL, NR1D2, YAE1, KIF14, ACVR1, SPAG8, TMEM134, ZNF607, LDB1, PPP4R1, MYCBPAP, CPEB4, TERF2, PCNX1, NOL4L, MS4A18, TNXB, ASCC1, RRAGC, RETREG3,
ALKBH4, EPDR1, STPG2, SMARCA4, CYB5D2, ETS1, GPR176, SRPRA, NIPSNAP2, ONECUT2, LRRC41, ZDHHC12, STAG2, BEST1, PRKD2, RGS13, MDC1, ARAP1, B3GALT6, ZNF582, LRIF1, MAD2L1BP, CARS1, ADSL, ZNF487,
LSR, POLR3A, TTLL1, CD99L2, GPX1, TSACC, MDK, ZNF596, LSM11, SEC22A, ZNF675, RBM6, SNX29, FSTL3, METTL21A, KIAA0319L, ZNF227, ZNF248, ST7L, DLL1, THADA, ZNF709, PLAG1, SEPTIN2, SNX9,
TMEM138, NAMPT, SP110, NUP37, ST3GAL1, MBTPS1, VEZF1, EEF1AKMT4-ECE2, EMC2, NME6, KLF10, RNASEH2A, KDSR, TRAF6, RPL3, H4C1, REXO1, WDR27, TMSB4X, ZNF846, HLA-A, SNX2, SMIM5, GTPBP4, POMK,
KLHL8, DHRS1, ZNF787, TRERF1, OGT, YKT6, PFKM, IRF2BP1, ETV5, SYNGAP1, TSC1, METTL25B, ANXA11, NOP2, EIF2A, THOC5, HECTD3, ARMC9, SERP1, NXF1, MCM2, IL10RB, COPE, AACS, FNBP4,
NRXN2, TIGD2, PREPL, DIPK2A, NUF2, RNF115, PCDH9, RPL17, EXOC3, CHMP7, AMN1, ATMIN, RAN, AURKA, ZNF529, GPATCH3, CCNF, PIP4P1, AKNA, NMD3, ARFIP2, ZMYND8, RLIM, MUTYH, METAP2,
TUBB4B, EXOC1, GOLGA4, ACTN3, KAT14, MCM8, CMSS1, CRACR2A, GADD45A, CDC73, KLHL25, TMEM220, RYK, NME2, MACROH2A1, TFR2, SNRNP200, USP17L24, TK1, EFNA1, ZNF281, TMBIM1, EFCAB11, GTF3C1, ZXDC,
PAXX, PAICS, ZNF639, SYP, TANGO2, MKI67, ZNF513, POLR2L, RAG1, BCAS3, GALNT1, IDH3B, HES6, XTBD1, ZFP1, NUP188, CNBD2, WDR43, GANAB, PDHB, AFG1L, NFKBIB, UGCG, UCHL5, PHF6,
BLZF1, RNF111, FANCI, HYOU1, IMPDH2, RAB11B, ATP2A2, TIGD3, RSRC1, PRL, UACA, RPS6KA3, PMS1, RPL30, DAAM1, GAA, AURKB, LYNX1, RNF103, DGAT1, MRPL58, ANXA2, NECAB3, GFER, CARNMT1,
IQSEC1, ZNF283, TNPO3, SMIM20, ASXL1, ZDHHC16, ERGIC2, GARIN5A, ZWILCH, BAK1, DUSP11, KLHL32, TXNDC16, ZNF580, BBS12, SRSF2, FASTKD5, CDKL2, MED27, SPRYD4, ACKR1, MCU, EEFSEC, RPL4, PVR,
SNX16, DYNC2I1, CFAP206, TRAPPC5, ARHGEF1, CHPF2, RPS6, INTS12, TAF3, TRMT11, KCTD9, VAMP5, MAPK3, CFLAR, LIMD2, VRK3, PTPDC1, DRAP1, RARS2, ERLIN2, E2F7, TBL3, OTUD3, TGFBR3L, MAZ,
NDUFAF8, ACACA, TIMM50, RNF220, EI24, USP12, FAM234B, THBS3, RRBP1, BOLA3, PBX3, CBX6, FAHD1, RIGI, CYSTM1, NFKBIA, HTD2, KRT10, SLC38A9, PDSS2, CLDND1, ZNF350, SRFBP1, TMEM86B, MFN1,
PTPRA, MBNL2, TMEM186, SPEN, SMIM15, NCSTN, CLASRP, NUDT17, E2F3, CDK11A, YPEL4, ITGB1, LIMS1, AMDHD2, DR1, UCP2, NR1H2, EDEM3, NDUFV2, DNAJC16, GYPB, HNRNPUL1, EEF2, CAPN15, LMF1,
U2AF1L4, ALDOA, KAT7, CASP8, POC5, RAB27B, SLC18B1, SAP30BP, C1D, ETAA1, TRAJ36, TMEM35B, TERF1, MICU3, METAP1, SUPT20H, ZNF586, TREX2, SPAG1, ATP6V0D1, POM121C, ATP13A3, XPA, CEP112, ASMTL,
TAF8, RXYLT1, R3HCC1, PIP4P2, RALGAPA1, SIAE, MRPL52, ARHGAP15, HYPK, RRN3, ABHD14B, RANBP17, PRIMPOL, TMEM167A, TTLL12, STK36, ZNF610, STXBP3, FUZ, NEIL2, ETFA, BSDC1, STX16-NPEPL1, ZNF256, THOC2,
MORN1, TLE2, RPL10, ACBD4, DONSON, IDS, CBLL1, HSPA1B, TPT1, PSMD3, KRI1, GSTCD, NUP133, UBL5, ECPAS, DAGLB, BTG3, GNE, IARS2, ZNF514, EIF3F, MRPL9, ZNF397, NPTN, CFAP96,
TDP2, OSBPL9, MYO15B, LRRC46, TMEM263, ZNF319, SMG1, KIAA1586, GK5, ERBB2, IVNS1ABP, CDK12, ASPHD2, NBL1, DNAAF8, SYAP1, PIAS3, FBXO34, COPG2, ADSS2, ING3, TAF11, ZNF331, ISCA1, MRPL24,
MAN2B1, GTPBP6, AARS2, IQUB, NRM, LMTK3, RNASEH1, TUBE1, CLN8, KDM4B, TRPC1, PTBP3, RINL, RPS27, TBL1XR1, FAT1, ATG14, ATG101, HIVEP3, KCNN4, SLC4A1, PSMB10, VWA8, VTA1, PHRF1,
SULT1A1, SIK3, DNTTIP1, ZMYM3, MAT2B, EGLN3, DKC1, PDZD8, DNAI1, MADCAM1, CWC15, KIFAP3, WDR33, DCAF15, OAZ2, AREL1, COQ8B, TAF1A, CCDC43, SYNE1, PPP4R3B, GINS2, STAU1, HR, MSI2,
SGSM3, GBF1, SCP2, AVL9, ARPC4, ZBTB25, SLX9, CTR9, EIF5A, HCFC1, AK3, TMEM182, TAMM41, TRMT112, AHCYL1, BCCIP, APPL2, PRDM2, MAEA, ABT1, MRPL46, CHCHD2, ELOB, SEC14L1, SH2B1,
DNAJC30, PRPS1, ANKRD13B, BCAS2, ANKMY1, TMEM209, GPAM, PRR5, OMA1, TRMT6, HPF1, NANS, SEPHS1, NACC1, C9orf78, STK26, HELZ, MRPS15, TCEA2, SKIC2, COX6A1, BBS9, GXYLT1, LIPE, EPN2,
ADAM18, CLUH, TAF10, ATAD1, CD44, FAM13A, YPEL1, THAP1, PPP4C, GPR108, ZNF275, ARL4A, LRRC45, BICRA, LTBP3, POLR2A, CAB39, SMG8, ZNF268, CCDC18, IGFN1, ZNF45, HNRNPU, WBP2, SLC6A9,
COA6, PRKAG1, USP39, ZNF510, ZFP91, RPS10-NUDT3, KEAP1, IDNK, AP3B1, APOBEC3C, SIN3A, GPAA1, ZNF32, DNAJC3, SNRPB2, COX17, ANKRD54, CREBL2, ZNF286B, SRP19, NMT1, PYCR2, PINK1, IL1R1, RNF31,
EPB42, TUFT1, DUSP2, RBMX, URM1, SGK3, EFHB, CANX, MGME1, POLR3D, CMTR1, TSSK6, CTBS, ABRAXAS2, BAX, DPY19L4, PHB1, SH3BP5L, SYTL4, USP45, TNRC6B, RSAD2, RANBP2, CHD7, NOL8,
GBA2, DRG2, ZHX3, ACAD11, HDHD5, CPD, YLPM1, ZBTB7A, POR, EPHA4, FBXL18, WIPF2, SLC16A10, PTPN4, PTDSS2, CDC5L, FGGY, CAMTA2, CHMP1A, ELAVL1, AASDHPPT, FCF1, PACS1, ZNF235, RFX5,
MED23, WASHC2C, RNF182, GABPA, MRPS18B, CBX5, ITGA7, RHBDD2, SOX12, ARL4C, BECN1, DBF4B, DENND4A, ACTMAP, FAM199X, UTP14A, SLC41A3, TOR1AIP1, CLPTM1L, SF3B4, DENND1B, RBM14, PEF1, NSUN6, PPP1R21,
ABCF3, EPC1, LRRFIP2, VPS37D, PHF19, FBXO5, XAB2, UBXN7, PPP1R37, ARL5B, CCDC179, MRPL34, CD47, ATXN7, ERMARD, SCNN1A, TPRA1, OTUD1, WDR1, TGIF1, DHX9, OSBPL2, DYNLT2B, RAPGEF6, DDIT3,
RFWD3, MAPRE2, GTF2B, EDF1, ZNF92, PRIM2, WIZ, PDE3B, VPS8, TMEM237, EXOSC6, MTX1, RFX2, ZSWIM9, SLC26A8, TBXAS1, COASY, WFDC3, PHF21A, HECTD1, MYLIP, TBC1D10A, GSR, ZSCAN26, TP53,
KLHL26, ZNF585A, TUBA4B, KIF22, STIM1, ZNF174, CMC2, CPT2, UBAC1, SPART, NDUFB11, CAST, MGAT4B, ALAS2, POC1B, E2F2, CCDC51, MPDU1, ARHGEF39, CSPP1, IKZF1, YWHAQ, GNS, PFN1, ANKRD23,
CYB5A, PRDX2, POP4, DDI2, MYBL2, ATG5, ZNF584, SNRPA, PPP1CA, RNF187, GPS1, ITGA4, PTP4A1, C4orf46, LHPP, HIVEP1, EZR, ZCCHC17, MARCHF7, EIF3J, SLC25A46, COA1, FAM111A, ATP5F1A, STOM,
SLC39A6, SESN2, GCLM, DAB1, NHERF1, BRD3, CPM, SEC63, ZNF554, SLC9B1, ROGDI, GUF1, PANK2, ZC3H6, TMEM203, FOXM1, DDX23, PAQR9, CENPL, RAB3D, ARHGAP11A, H3-3A, CHURC1-FNTB, NOL10, TBK1,
INTS4, ACOX3, SPICE1, SPECC1, PSMF1, EPC2, DGKA, CUTA, ANKRD28, SMIM29, EXOC6B, SF3B5, UEVLD, NDE1, RITA1, ZNF621, ZNF473, NDUFC2-KCTD14, NCAPG2, KIF21A, INO80, CMC1, PCBP4, FES, FBXO25,
C5orf34, ENDOG, MED20, TMPO, YTHDC2, GGA2, HNRNPH3, REXO5, FPGS, ARCN1, GPALPP1, POLI, REST, EML6, CCDC169, CENPE, RFXANK, PCNX4, TRIR, SREK1, KRAS, SPC24, USP9X, ZNF493, FAF2,
SLC43A1, TOMM7, TRIP10, METTL23, MIER2, VPS37C, VAMP7, POLR3G, PPP2R1A, KMT2C, CTBP2, USF3, COA5, NDUFAF6, SRRM5, WAC, ADNP, PSME3, STARD10, SMIM12, COX14, LRP10, KDM5B, E4F1, YEATS4,
IGHMBP2, MAT2A, NOP58, BTG1, HMMR, HDHD2, PPP2R5C, PRKCE, TENT5A, MTMR9, MELK, RAVER1, NELFE, CYB561D1, INTS10, CTU2, PDS5B, IFT57, ACSL3, EHD3, SEL1L, BBLN, EMC9, ICMT, NKTR,
UQCC4, TFDP1, SAYSD1, RANBP6, SOCS5, NBN, AFG3L2, COQ10B, PLK1, H2AC7, PLCD1, EMC3, PCLAF, NCOA4, RBM25, FKBP4, AK1, PRPF40B, CENPX, GDF5, CD164, SMIM13, ZBTB37, GRK4, MASP2,
FAM43A, CHMP4B, ZNF717, ZNF75A, SLC35A5, RRAGA, TMEM231, FRAT2, HOXA4, NONO, STK35, ABHD11, TRNAU1AP, TIMCC, PNRC1, C21orf58, PANK3, GMPPB, ANK1, EED, DYRK4, CCDC34, PRPF6, ZNF79, NCAPD3,
CFAP61, APEH, FAM78A, RBM15B, HOXB2, ITPR3, C1orf216, ILRUN, IKZF4, MFNG, DCTN2, UBL3, ORMDL2, TMEM70, MAGI3, UNC119, POU3F1, MSL3, GOLPH3L, CCDC174, CLYBL, NDUFB4, CPEB2, TRIM41, MAK,
UCK1, FAM161B, RTN4, ARHGAP26, MAML1, ZNF600, ZNF292, SNX30, C6orf120, EXOSC1, MED8, CCDC77, RPS12, DARS2, GALNT6, BPTF, STEEP1, AP1B1, AMZ2, CAPNS1, GTF2A1, P4HA3, PDK1, PPP3CB, CBLN3,
HNRNPH1, CDKN2AIP, THUMPD2, PABPN1, C11orf98, LXN, KANSL2, APLF, LIPA, PBRM1, SNRPE, PPP1R7, THUMPD3, LAMTOR3, PITPNC1, BORCS5, EFCAB6, ST8SIA4, ARHGAP4, NBEAL2, FKBP8, KLHL7, GSTM1, ILK, SZRD1,
GCA, CREB3L4, SLC25A42, UCHL3, GINS3, ZNF273, RANBP1, RAB11A, TREX1, CRKL, RPL35, TEX10, TMEM43, TRAPPC2B, PSMD4, PCDHA2, GGA1, CCNQ, DUSP23, ITGAE, EXO5, ZNF160, CD274, ALDH4A1, RRP1B,
TRIQK, NET1, ACTR6, GAST, MCRIP2, PIK3R4, OCRL, CDKN2C, MAML3, SNAP47, GFOD1, IL10RA, ADGRL1, VAMP4, EIF4E2, RER1, TPCN1, G2E3, MBOAT2, MAGIX, CCSER1, CCDC57, DDX46, DOP1B, LSM4,
TMEM117, ZFP36, IFFO2, MBNL3, PPARA, WARS1, ZBED8L, ACOT13, INPP5A, TBC1D19, PRKRA, RCN1, PTPN18, HEMK2, HEATR4, FBXO24, ZSWIM3, CTDP1, DBNL, EEF1D, SPTY2D1, SPATA13, PLEK2, AATF, ACLY,
CTDSPL2, HBS1L, ZNF555, CNKSR3, FAM13B, NIN, RPL39L, PEDS1-UBE2V1, GNA11, G3BP2, AKR1C3, COPS4, DFFA, CCPG1, TLNRD1, WIPI1, ZNF277, NRSN2, CLBA1, CNOT8, NDUFS7, BCKDK, UBFD1, TMEM205, ZNF395,
CREG1, STOML1, PGP, TBC1D22A, PAFAH1B2, ECE2, AMH, FBXL13, GLB1, IQCE, PROKR1, KATNBL1, CTSZ, IQCC, SNRNP70, ATRIP, URGCP, SHCBP1, SLC60A2, LMLN, ASNSD1, INPP5F, LAMTOR1, BRPF3, C2CD3,
GTPBP2, SMARCA2, ZFTRAF1, NOXA1, H2AJ, FBXW5, LBR, TSC22D1, TUBGCP6, CDKL3, TERF2IP, KIAA0586, SIDT2, TMEM254, CCDC61, VIPAS39, KHDC4, KIF11, FITM2, PCBD2, MED10, MTMR14, DLST, NUDCD2, BMI1,
NEURL4, DOCK4, AP5M1, ZNF628, NDUFA12, SLC29A3, APLP2, NELFB, MAPK9, MRPL55, MTHFSD, PDE6D, RPA3, YWHAE, TWNK, PSMD14, EP400P1, TCTN1, MICOS10, UBE2A, PHLPP2, DDX1, BTBD6, MFSD1, RPL14,
CDS1, MAPKAPK5, HNRNPH2, ZNF821, C17orf58, PNPLA8, MRPL54, PHACTR4, TRAK2, EHBP1L1, ELK4, ZNF282, TMEM120A, SLC25A32, SCCPDH, AK2, MRPL15, UXT, RCBTB2, CD320, OTUD7B, CDK8, DYRK3, SH3GL1, RHOA,
MARCHF6, ALMS1, ACADM, CTNNBIP1, GOLM2, NUCB2, IGFLR1, CFAP20, SGF29, RAVER2, IMP4, NOTCH2NLA, CACTIN, ABRAXAS1, S100A6, MORC2, DCAF12, GPR137C, OSTF1, TMPPE, ZFYVE28, EPRS1, IL40, CFL2, CRYZL1,
TMEM18, RPF2, EIF2AK1, SH3TC2, ZBTB48, ATF4, ITK, LRRD1, IGF1R, CFAP54, TEDC1, PDE4D, CCNB1IP1, CAGE1, PPOX, CAMSAP1, TNS3, LYPLA2, HPCAL1, USP28, H2BC21, ARPC2, AP3S1, CHAF1A, ABCB9,
NFIC, PSMA6, SLC25A19, AGER, TBC1D25, PABIR2, EXOC2, AOPEP, RPL17-C18orf32, SMARCAD1, DSTYK, ZNF419, VPS13A, TSLIG3C, ZNF107, PIAS2, HROB, SETD9, ZNHIT6, FOS, GARNL3, TTC7A, EIF4G2, GBP4, POLR2K,
ZBED6, MAN1A1, SAXO6, TPM3, UBE2B, YTHDF2, SIRT7, RPL22, UBA2, SRRM2, UBE2N, SLC36A4, UBXN2B, LPIN2, IFT27, KDM1B, IL4R, DPCD, CCNL1, FAM174B, ERLEC1, FASTKD3, COX16, BTBD9, PPT1,
GATA3, RBFOX2, TIMM29, WDR35, TPD52L2, RPL27A, CIAO2B, SLC20A1, ZC3H3, OGFR, WDR73, CYP46A1, ZCCHC4, WDR26, DNASE2, DPH5, IQGAP2, NDUFAF7, MYL6, ANKFY1, CUL9, ZFAND1, RSRP1, MRPL45, PKMYT1,
KIAA1958, SLC16A1, ISG20L2, ENTR1, API5, C16orf54, RNF145, TMEM143, PSMD6, SLC35H1, DUSP1, SEC14L2, TRAM1, TMEM41A, FIRRM, RFX7, USB1, MPZ, EXOSC7, GLS, MRPS17, JPT1, RILPL2, STK11, SCMH1,
ECI2, MAGOH, YIPF1, HARS1, NR2F6, CREBRF, TKFC, STK16, SPRY1, RRAGD, NPC2, TUBG2, RDM1, SMARCC2, SNF8, PALS1, FLOT2, ETFRF1, FAM169A, C18orf32, TXLNA, SH3YL1, EIF1, STK4, PRPF18,
KRABD2, ENY2, RHAG, TOR1A, MROH1, SUN1, SMARCC1, SPATS2, TASP1, GVQW3, EPG5, SUFU, REEP4, KCTD2, LACTB, PSMC2, HPS1, VPS37B, TMEM9, NEU3, VMA22, SLC7A6, DNAJB4, RRP9, AZI2,
ST13, UBE4B, PARP3, MCM4, KIF9, KMT5A, BCAP31, UBE2J1, PPP2CB, VPS4B, DET1, MAPK8, TMEM107, GAR1, PPARG, IMMT, NDUFA7, SLC24A1, HACL1, NLRC5, UBE2D1, SET, FASTKD4, EGLN2, ALAD,
ZNF571, ALG3, CSNK1E, ZSCAN9, FDX1, HAUS7, C19orf48P, STARD7, MED28, LSM5, ZDHHC11, POLR2J3, RFC2, ACADSB, SPATA24, DNAJB1, AHSA2P, ZBTB24, ZNRF2, SIAH1, H2AZ1, TRMT1, PKLR, IQCB1, SCAMP4,
CRTC3, MTRR, PIN4, CRTC2, TUBG1, DDX42, PLPBP, FRG1, BORCS8, TXNL4B, CCND2, ZNF266, UBALD1, SRA1, PDRG1

Transcription factor: MEN1 (menin 1)
